GO term: cis-regulatory region sequence-specific DNA binding
Species: Drosophila melanogaster
Database: Gene Ontology annotations
Description: Binding to a specific upstream regulatory DNA sequence (transcription factor recognition sequence or binding site, located in cis relative to the transcription start site (i.e., on the same strand of DNA) of a gene transcribed by some RNA polymerase. Cis-regulatory sites are often referred to as a sequence motifs, enhancers, or silencers.
Identifier: GO:0000987
Parent terms: is a transcription cis-regulatory region binding
Child terms with annotated genes: RNA polymerase II cis-regulatory region sequence-specific DNA binding (385); RNA polymerase III cis-regulatory region sequence-specific DNA binding (8)
Aspect: molecular function
Further genes annotated only to more specific terms: 372
Evidence codes: IBA biological aspect of ancestor; IDA direct assay; IEA electronic annotation; IMP mutant phenotype; ISS sequence or structural similarity

Genes annotated directly (17):
- abd-A (abdominal A): enables, IDA PMID:28715417
- achi (achintya): enables, IEA
- bs (blistered): enables, IEA
- CG3065 (uncharacterized protein): enables, ISS
- CG9609 (uncharacterized protein): enables, ISS
- CrebA (Cyclic-AMP response element binding protein A): enables, IDA PMID:21041443
- dpn (deadpan): enables, IDA PMID:28245922
- E(spl)mgamma-HLH (Enhancer of split mgamma, helix-loop-helix): enables, IDA PMID:28245922
- exd (extradenticle): enables, IDA PMID:22824425; IDA PMID:28715417; IEA
- grau (grauzone): enables, IDA PMID:10683177; IBA
- hth (homothorax): enables, IDA PMID:22824425; IDA PMID:28715417; IEA
- klu (klumpfuss): enables, IDA PMID:28245922
- lab (labial): enables, IDA PMID:22824425
- Mef2 (Myocyte enhancer factor 2): enables, IDA PMID:25797154
- sv (shaven): enables, IDA PMID:19718746
- Ubx (Ultrabithorax): enables, IMP PMID:2567632
- vis (vismay): enables, IEA

Genes annotated directly: enables, IBA (5):
CG2889 tup dec Su(Tpl) jumu
